Organism: Aspergillus nidulans FGSC A4
Source: Gene Ontology annotations
Aspect: molecular function
Evidence codes: IBA biological aspect of ancestor

Genes annotated directly (1):
- zrfA: enables, IBA

GO term: high-affinity zinc transmembrane transporter activity
Enables the transfer of zinc ions (Zn2+) from one side of a membrane to the other, probably powered by proton motive force. In high-affinity transport the transporter is able to bind the solute even if it is only present at very low concentrations.
Identifier: GO:0000006
Synonyms: high affinity zinc uptake transmembrane transporter activity
Parent terms: is a zinc ion transmembrane transporter activity
